Organism: Mus musculus (genes given as human orthologs)
Source: Harmonizome dataset MPO Gene-Phenotype Associations
Set type: phenotype
Association: gene-phenotype associations from phenotyping studies of knockout mice
Measurement: association by various assays depending on phenotype

Genes (16):
- CEBPB (CCAAT enhancer binding protein beta)
- CTNNB1 (catenin beta 1)
- CXCL13 (C-X-C motif chemokine ligand 13)
- CXCR5 (C-X-C motif chemokine receptor 5)
- IKZF1 (IKAROS family zinc finger 1)
- IL7 (interleukin 7)
- LTA (lymphotoxin alpha)
- LTB (lymphotoxin beta)
- MAP3K14 (mitogen-activated protein kinase kinase kinase 14)
- NFKB2 (nuclear factor kappa B subunit 2)
- PLCD1 (phospholipase C delta 1)
- PRKCH (protein kinase C eta)
- RUNX1 (RUNX family transcription factor 1)
- TNF (tumor necrosis factor)
- TOP3B (DNA topoisomerase III beta)
- TOX (thymocyte selection associated high mobility group box)

Set: abnormal axillary lymph node morphology
any structural anomaly of the lymph nodes located around the axillary vein that receive lymphatic drainage from the upper or forelimb, scapular region and pectoral region (Mammalian Phenotype Ontology, MP_0002340)
Link: http://www.informatics.jax.org/searches/Phat.cgi?id=MP:0002340
